Set: GOMF_MACROMOLECULAR_CONFORMATION_ISOMERASE_ACTIVITY
Species: Mus musculus
Database: MSigDB 2026.2.Mm, GO molecular function
Description: macromolecular conformation isomerase activity
Exact source: GO:0120543

Members (260):
Wrn Myo3a Kifc3 Mcm6 Ddx50 Kif13a Kif7 Helq Actc1 Myo9a Recql4 Rtel1 Myh7 Mcm3 Kif14 Fmr1 Mcm5 Dnah8 Myo9b Dqx1 Myh6 Kif18b Myo1h Ddx51 Ddx25
Ddx21 Kif23 Zranb3 Kif27 Kif16b Spo11 Myo6 Kif3b Upf1 Myo10 Kif5a Kif1c Kif12 Fignl1 Myl6b Kif4 Smarcal1 Myo5a Ddx41 Katna1 Ighmbp2 Xrcc6 Kif9 Ddx18 Dnah7b
Twnk Nav2 Wrnip1 Dnah11 Dync1h1 Ddx55 Kif20b Kif24 Recql Top2b Ddx49 Rad54l2 Dnah3 Dnah6 Mov10l1 Tdrd12 Myh2 Kif19a Dnah2 Dnah14 Kif18a Kif22 Ddx47 Eif4a1 Kifc1
Kif6 Ddx4 Dnhd1 Dhx9 Skic2 Dhx33 Kif20a Kif17 Kif11 Psmc5 Dhx32 Ddx1 Polq Dhx34 Pif1 Helz Fbh1 Ddx24 Znfx1 Kif21a Ruvbl2 Dync1i1 Tnnt2 Fign Supv3l1
Ddx39a Myh4 Ddx54 Myo15a Dnah9 Cenpe Chd1l Myo3b Kif2b Myo1e Rad54l Dhx35 Psmc3 Myl1 G3bp1 Kif3a Rfc4 Psmc6 Fancm Mcm9 Ythdc2 Myo5c Katnal1 Top1 Myo1b
Myh11 Dync1li1 Rfc5 Ddx31 Dhx58 Dnah7a Chtf8 Rigi Myh1 Dhx40 Ddx59 Ddx39b Myh3 Myh8 Kif19b Myo5b Dhx15 Dscc1 Kif2a Spast Dhx8 Myh9 Dhx29 Ddx5 Chd8
Aqr Mov10 Ercc3 Dhx36 Ddx42 Myo7a Dhx38 Kifc2 Brip1 Ddx27 Eif4a3l1 Rfc2 Eif4a2 Snrnp200 Ddx46 Kif5b Ddx19a Ddx56 Fxr1 Ascc3 Ddx6 Zgrf1 Mcm4 Ercc2 Myo1a
Myh13 Top3a Kif2c Mcm8 Fignl2 Psmc1 Kif5c Kif28 Ddx23 Kif26b Mcm7 Myo7b Top1mt Ddx10 Psmc2 Top3b Ruvbl1 Setx Kif21b Dhx30 Mre11a Eif4a3l2 Helz2 Myh14 Myh7b
Dnah7c Myo19 Myo1f Blm Chd1 Dna2 Rfc3 Katnal2 Myl6 Rad51 Mtrex Myo1d Rad50 Ercc6l Ddx28 Kif15 Ddx52 Kif1a Anxa1 Chtf18 Psmc4 Cftr Dnah10 D1Pas1 Myo1g
Kif13b Tdrd9 Mcm2 Myo1c Dnai2 Eif4a3 Dnah5 Kifc5b Dhx57 Stard9 Dync2h1 Dnah12 Kif3c Trp53 Kif1b Ddx20 Xrcc5 Dnah1 Myh10 Ddx3y Ifih1 Recql5 Ddx19b Ddx43 Ddx11
Smarca1 Top2a Dhx16 Hfm1 Hnrnpa1 Dnah17 Ddx3x Myh15 Helb Ddx17
